Organism: Homo sapiens
Source: Enrichr library CellMarker Augmented 2021
Set type: marker genes of a cell type
Resource: http://biocc.hrbmu.edu.cn/CellMarker/

Genes (102):
ESRP2 YAP1 CTNND1 FZD4 EFNA1 CBLC OVOL2 S100A14 PERP BAIAP2L1 SDC1 RHOD DSG2 GPRC5C SEMA3F C1orf210 CDS1 PPIC EPB41L4B RAB17 AP1M2 RHPN2 ARHGEF16 CLDN4 SOWAHB
PPL MAGI1 VWA1 DSP KIF12 GRB7 TACC2 TSPAN6 EPN3 LPIN3 C6orf132 ERBB3 ESRP1 SLC44A3 BCAM EGFR SACK1B TSPAN1 CARD10 IRF6 PKP3 NHSL3 RIPK4 TMEM54 CLDN7
MYH14 LAMC2 TMEM125 KIAA1217 KRT18 PKP2 HSD11B2 ERBB2 TOM1L1 TTC39A RAB25 NCKAP1 TEAD3 LAMA5 RBBP8NL NPNT S100A16 TJP1 SCNN1A KRT8 PTPN3 AGR2 BCAR1 CGN TEAD1
KRT19 CDH1 MAL2 PTPRF TSKU SYT7 LAD1 LRIG3 EMP2 MISP PRR15 ELF3 WNT4 GRHL2 PTPN21 PRSS8 SH3D19 C11orf52 SHROOM3 CHMP4C CLDN3 EPCAM FOXA1 PRR15L LAMA3
TMPRSS2 MYO5B

Gene set: Epithelial cell:Thymus
